Transcription factor: ZNF827 (zinc finger protein 827)
Species: Homo sapiens
Database: ChEA3 tissue library, lung
Content: genes co-expressed with the factor in samples of this tissue

Co-expressed genes (300):
BPTF, ANKRD17, TRERF1, HELZ, PRRC2C, BCL9, NFRKB, PCGF3, TTC3, KMT2A, CHD6, RSF1, ZKSCAN8, ZKSCAN1, TP53BP1, BNIP3P16, PDP1, UBE3A, ZC3H13, PRRC2B, SETD2, NFXL1, RP11-380G5.3, MAML2, KLF12,
ASH1L, ZMYM3, RBFOX2, ZMYM2, ATRX, ZNF292, KDM5B, PLCB1, LATS1, ZKSCAN8P1, COX5BP2, FRMD5, TSPYL4, SETD5, UBE2V2P4, MRFAP1L1, RASA1, EMSY, CHD4, RP5-1022E24.6, RP11-363H12.1, ATF7IP, DCAF16, MEX3A, MORF4L2P1,
TUT4, TEX19, RP11-518K17.4, ZNF528, AC009237.11, NEK6, ADGRA3, CTD-2012J19.1, IKZF2, TBC1D19, DLG3, SMC5, CHD8, PCDHB15, CHD2, AC009237.2, MAP9, NIPBL, AC018696.1, CDK6, OR6L1P, LRBA, RP11-589M2.1, SPIN1, NCOA6,
SSX13P, BBS9, TET1, MAP4K4, RP11-347C12.1, SMARCA5, ZNF532, ZNF304, SOX4, SMARCAD1, RABGAP1, PHF3, ITM2C, RP11-167P23.4, SLFN5, HNRNPDLP4, AF186192.5, NREP, ZNF195, RP11-715L17.1, PCDHGA2, SMARCC1, SNX18P24, RP11-21I4.3, RBM12B,
CILK1, ZNF462, VIRMA, BRPF3, CLASP1, PCDHGB2, RAB1C, MBTPS1, FAM193A, HUWE1, KAT6B, MTX3, GTF2I, ABCA2, ZNF91, ZNF815P, LY6K, CCDC149, PDS5A, BOD1L1, SOS1, EP300, FGFRL1, HOMER2P1, IGHVIII-38-1,
GPC6, GTF2IP6, KMT2C, PCDHGA11, ZBED6, ZNF318, PSPC1, ZNF407, BRWD3, PRR14L, RP11-927P21.9, ZNF608, GRHL2, RP11-274B21.1, CTNND1, RNMT, HTT, GSE1, NBPF26, TMEM25, RPL21P5, ARID1A, NBPF19, RALGPS2, FRYL,
FOXR2, MDK, NF1, RFX7, MMP16, PKP4, RP11-242D8.3, CU104787.1, CLOCK, SEC24B, FBXO32, BICRAL, GAGE12B, ZMYM4, PAGE5, SFSWAP, AFAP1, TRIP11, ARCN1, SLC25A15P4, PRELID3BP3, ZNF84, MGA, ZCCHC14, PDS5B,
CUL7, RP11-72M10.4, AC011816.1, PSD3, ZFP62, CHD7, RP11-263F14.3, CTBP2P1, MYCBP2, ZNF733P, DDX60, BAGE5, SDAD1, SRPK2, MAEL, ARFGEF1, MKS1, PUM1, UBE4A, ERV3-1, TRMT13, OXR1, SRPX2, ZNF286A, ACIN1,
CBLB, ADAMTS6, CEP57, PHB1P19, TMEM131, RP11-162G10.1, ZNF518B, EFL1P1, RP11-313P13.4, ZNF395, HTR2C, NPM1P36, UBR1, BTBD7, ZNF160, EFNB3, OCIAD2, NSD1, UBN2, MEX3C, SEMA3A, EPHA1, RAI1, FREM1, BLTP1,
SEC31A, ZNF644, DCTN5, DCAF7, CEP350, RP11-754I20.1, CUL5, PABPC4L, CCDC120, ZNF107, ZNF135, PROSER1, COG6, ATXN1, RNF17, CCDC14, TNRC6C, SIN3A, DYRK2, ZBTB39, CYSRT1, GOPC, SEC16A, TLK2, CRABP2,
KLHL36, FMR1NB, SMURF2, CREB3L2, PCDH7, NYNRIN, RP11-410L14.1, SPATS2L, NBPF20, NCOA2, MARCHF6, UBAP2L, DDX6, ZC3H11A, DTX2P1, UBR5, ZNF516, RPRD2, ZSWIM3, SIX4, RPL9, ZBTB26, GCNT1, TEAD2, C11orf65,
SNX13, OCIAD1, TRRAP, RAC1P9, PHF8, BAZ2A, RFC1, SP4, MED12, COX7B2, RP11-20I20.1, OTUD4, FHIP1A, PMFBP1, CASK, ZNF730, IFITM10, EXOC7, SCAF4, RP11-78F17.3, ANKRD49, MED23, ZNF418, C19orf18, AKAP9
